Disease: T-CELL LYMPHOPENIA, INFANTILE, WITH OR WITHOUT NAIL DYSTROPHY, AUTOSOMAL DOMINANT
Species: Homo sapiens
Database: Rat Genome Database disease ontology annotations
Description: An autosomal dominant disorder characterized by decreased numbers of T cells, particularly cytotoxic CD8+ T cells, usually apparent from infancy.
Identifier: DOID:9002651
Synonyms: autosomal dominant infantile T-cell lymphopenia with or without nail dystrophy; TLIND
Parent terms: is a nail disease; is a T-Lymphocytopenia
Evidence codes: IAGP association of genotype and phenotype

Genes annotated directly (1):
- FOXN1 (forkhead box N1): IAGP from ClinVar; IAGP from OMIM; IAGP from ClinVar PMID:25741868; 1 more
